# regulation of G2/M transition of mitotic cell cycle

Organism: Sus scrofa
Source: Gene Ontology annotations
Aspect: biological process
Evidence codes: IBA biological aspect of ancestor; IEA electronic annotation

Any signaling pathway that modulates the activity of a cell cycle cyclin-dependent protein kinase to modulate the switch from G2 phase to M phase of the mitotic cell cycle.

Genes annotated directly (4):
- CDKN1A (cyclin dependent kinase inhibitor 1A): involved in, IEA
- CENPF (centromere protein F): involved in, IBA; IEA
- KIF14 (kinesin family member 14): involved in, IEA
- MARK3 (microtubule affinity regulating kinase 3): involved in, IEA

Further genes annotated to more specific terms (65):
BABAM1, FOXN3, TAOK1, AURKB, CHFR, TOPBP1, FZR1, ETAA1, TAOK3, GTPBP4, PLK1, STOX1, ATM, BRCA1, GPR132, MBTPS1, IER3, NAE1, MIIP, PABIR1, CDK4, ABRAXAS1, RINT1, BABAM2, HEXIM2,
NBN, RAB11A, NABP1, PKMYT1, STK35, MRE11, PDIK1L, RAD21, NOP53, CHEK1, VPS4A, INTS3, ZNF830, AVEN, CLSPN, FBXO5, CDC7, CDC25A, TICRR, DBF4B, BRCC3, TAOK2, DONSON, CDC25C, CDK1,
RAD51C, UIMC1, ATR, BRSK1, RRM1, HUS1, TRIM39, CCND1, BLM, WEE1, DTL, VPS4B, MRNIP, ZFYVE19, NABP2

Identifier: GO:0010389
Synonyms: regulation of mitotic entry
Parent terms: is a regulation of mitotic cell cycle phase transition; is a regulation of cell cycle G2/M phase transition
Regulates: regulates G2/M transition of mitotic cell cycle
Child terms with annotated genes: positive regulation of G2/M transition of mitotic cell cycle (14); negative regulation of G2/M transition of mitotic cell cycle (53)
